Organism: Rattus norvegicus
Source: Rat Genome Database disease ontology annotations
Evidence codes: ISO sequence orthology; ISS sequence or structural similarity

Genes annotated directly (2):
- Kcnq2 (potassium voltage-gated channel subfamily Q member 2): ISO from OMIM; ISO from ClinVar PMID:10482260; ISS from MouseDO
- Il6st (interleukin 6 cytokine family signal transducer): ISO from ClinVar PMID:25741868

Disease: developmental and epileptic encephalopathy 7
A developmental and epileptic encephalopathy characterized by infantile onset of refractory seizures, delayed neurological development, and persistent neurologic abnormalities that has material basis in heterozygous mutation in the KCNQ2 gene on chromosome 20q13.
Identifier: DOID:0080462
Synonyms: DEE7; early infantile epileptic encephalopathy 7; EIEE7; KCNQ2-related epileptic encephalopathy; KCNQ2-related neonatal epileptic encephalopathy
Parent terms: is a early infantile epileptic encephalopathy; is a autosomal dominant disease; is a developmental and epileptic encephalopathy
